Gingival Recession
Homo sapiens, Harmonizome dataset DisGeNET Gene-Disease Associations

Link: https://www.disgenet.org/browser/0/1/0/C0017572
Set type: disease
Association: gene-disease associations curated from genetic association studies
Measurement: genetic association by data aggregation from genome-wide association and other genetic association studies

Genes (13):
C1R, CHAF1A, CTSC, DSP, EMD, FIG4, IL1A, IL1B, KAT2B, LCT, MMP9, SFRP2, VAC14
